Organism: Homo sapiens
Source: CellMarker 2.0
Tissue: Brain
Condition: Glioma

Marker genes (8):
- ABCG2 (ATP binding cassette subfamily G member 2 (JR blood group)): experiment (PMID 33093476)
- ALDH1A1 (aldehyde dehydrogenase 1 family member A1): reported as ALDH1; experiment (PMID 33093476)
- KLF4 (KLF transcription factor 4): experiment (PMID 33093476)
- MYC (MYC proto-oncogene, bHLH transcription factor): reported as c-Myc; experiment (PMID 33093476)
- NANOG (Nanog homeobox): experiment (PMID 33093476)
- Nestin: experiment (PMID 33135348)
- PROM1 (prominin 1): reported as CD133; experiment (PMID 33135348, 34131109)
- SOX2 (SRY-box transcription factor 2): experiment (PMID 33093476, 33135348, 33173731, 34131109, 34594038)

Cell type: Stem cell, Brain, Glioma
Cell Ontology: CL:0000034
Papers: BET degrader inhibits tumor progression and stem-like cell growth via Wnt/β-catenin signaling repression in glioma cells. Cell death & disease 2020 (PMID 33093476) | BRD4 regulates self-renewal ability and tumorigenicity of glioma-initiating cells by enrichment in the Notch1 promoter region. Clinical and translational medicine 2020 (PMID 33135348) | Oncogenic State and Cell Identity Combinatorially Dictate the Susceptibility of Cells within Glioma Development Hierarchy to IGF1R Targeting. Advanced science (Weinheim, Baden-Wurttemberg, Germany) 2020 (PMID 33173731) | Prrx1 promotes stemness and angiogenesis via activating TGF-β/smad pathway and upregulating proangiogenic factors in glioma. Cell death & disease 2021 (PMID 34131109) | Single-cell multimodal glioma analyses identify epigenetic regulators of cellular plasticity and environmental stress response. Nature genetics 2021 (PMID 34594038)
